Img, Brain
Homo sapiens, singleCellBase

Papers: Neuroinflammation and EIF2 Signaling Persist despite Antiretroviral Treatment in an hiPSC Tri-culture Model of HIV Infection
Tissue: Brain

Markers, PMID 32220329 (3):
CD4 SPI1 AIF1
